FLYWCH2 (Homo sapiens): relations recorded in curated interaction databases

FLYWCH2 interacts with AAR2 (BioGRID) [PMID 28515276]; APEX1 (BioGRID) [PMID 28986522]; BAG1 (BioGRID) [PMID 33961781]; BAG2 (BioGRID) [PMID 33961781]; BAG4 (IntAct/BioGRID) [PMID 28514442, 33961781]; BCAT1 (IntAct/BioGRID) [PMID 26186194, 28514442, 33961781]; BPGM (IntAct/BioGRID) [PMID 26186194, 28514442, 33961781]; C3orf52 (BioGRID) [PMID 33961781]; CALM1 (BioGRID) [PMID 33961781]; CALM2 (BioGRID) [PMID 33961781]; CALM3 (BioGRID) [PMID 33961781]; CALML3 (BioGRID) [PMID 33961781]; CD9 (IntAct/BioGRID) [PMID 30833792]; CDH23 (BioGRID) [PMID 33961781]; CENPM (BioGRID) [PMID 33961781]; CGRRF1 (BioGRID) [PMID 33961781]; DTX2 (BioGRID) [PMID 35198878]; EEF1AKMT2 (BioGRID) [PMID 35831314]; EFTUD2 (BioGRID) [PMID 28515276]; ELAVL1 (BioGRID) [PMID 19322201]; GET4 (BioGRID) [PMID 21516116]; GRN (IntAct/BioGRID) [PMID 26186194, 28514442, 33961781]; H2BC10 (IntAct/BioGRID) [PMID 25281560, 34079125]; H2BC4 (IntAct/BioGRID) [PMID 25281560, 34079125]; H2BC6 (IntAct/BioGRID) [PMID 25281560, 34079125].
FLYWCH2 interacts with H2BC7 (IntAct/BioGRID) [PMID 25281560, 34079125]; H2BC8 (IntAct/BioGRID) [PMID 25281560, 34079125]; H3C1 (IntAct/BioGRID) [PMID 25281560]; H3C10 (IntAct/BioGRID) [PMID 25281560]; H3C11 (IntAct/BioGRID) [PMID 25281560]; H3C12 (IntAct/BioGRID) [PMID 25281560]; H3C2 (IntAct/BioGRID) [PMID 25281560]; H3C3 (IntAct/BioGRID) [PMID 25281560]; H3C4 (IntAct/BioGRID) [PMID 25281560]; H3C6 (IntAct/BioGRID) [PMID 25281560]; H3C7 (IntAct/BioGRID) [PMID 25281560]; H3C8 (IntAct/BioGRID) [PMID 25281560]; HDAC7 (IntAct/BioGRID) [PMID 26186194, 28514442, 33961781]; HSPA1A (BioGRID) [PMID 33961781]; HSPA1B (BioGRID) [PMID 33961781]; HSPA2 (BioGRID) [PMID 33961781]; HSPA7 (BioGRID) [PMID 33961781]; HSPA8 (IntAct/BioGRID) [PMID 25036637, 28514442, 33961781, 35271311]; HSPBP1 (IntAct/BioGRID) [PMID 28514442, 33961781]; LRRC41 (BioGRID) [PMID 33961781]; MAPK14 (IntAct/BioGRID) [PMID 26186194, 28514442, 33961781]; MYC (BioGRID) [PMID 30415952]; NAA40 (BioGRID) [PMID 33916271]; OTUB1 (IntAct/BioGRID) [PMID 26752685]; PCDH20 (BioGRID) [PMID 33961781].
FLYWCH2 interacts with PCDHB11 (IntAct/BioGRID) [PMID 28514442, 33961781]; PIH1D1 (BioGRID) [PMID 28515276]; PPARG (IntAct/BioGRID) [PMID 28514442, 33961781]; PSMC3 (IntAct/BioGRID) [PMID 26186194, 28514442, 33961781]; PSME3 (IntAct/BioGRID) [PMID 26186194, 28514442, 33961781]; RAB6B (BioGRID) [PMID 33961781]; RBM3 (BioGRID) [PMID 26472337]; RTF2 (BioGRID) [PMID 35831314]; RXRB (IntAct/BioGRID) [PMID 26186194, 28514442, 33961781]; S100A7A (BioGRID) [PMID 33961781]; S100B (BioGRID) [PMID 33961781]; SEC13 (IntAct/BioGRID) [PMID 28514442]; SELENBP1 (IntAct/BioGRID) [PMID 28514442, 33961781]; SERPINB4 (BioGRID) [PMID 33961781]; SLX1A (IntAct/BioGRID) [PMID 28514442, 33961781]; SLX1B (IntAct/BioGRID) [PMID 28514442, 33961781]; SPATA1 (IntAct/BioGRID) [PMID 28514442]; TBC1D22A (IntAct/BioGRID) [PMID 26186194, 28514442, 33961781]; TBC1D23 (IntAct/BioGRID) [PMID 26186194, 28514442, 33961781]; TRUB1 (BioGRID) [PMID 26344197]; WDR54 (IntAct/BioGRID) [PMID 26186194, 28514442, 33961781]; YARS1 (BioGRID) [PMID 35831314]; ZNF784 (BioGRID) [PMID 33961781].